disseminated
Homo sapiens, Harmonizome dataset GeneRIF Biological Term Annotations

Set type: biological term
Association: gene-biological term associations from literature-supported statements describing functions of genes
Measurement: association by literature curation

Genes (73):
ACE, ADAMTS13, ADRB2, AKT1, APOH, B4GALNT1, BCL2, CCNT1, CCR5, CD33, CD4, CD40, CD5, CDH1, CDH11, CEACAM3, CFTR, CMTM3, CPB2, CXCL12, ELANE, EPCAM, ERBB2, F13A1, F7,
FLT1, FLT4, GHRL, GNAS, GSTM1, GSTT1, HIF1A, HMGB1, IFNB1, IFNG, IFNGR1, IL23A, IL4, IRF3, IRF7, KRT19, KRT20, L1CAM, LCN2, LGALS3, MAGEA1, MIR144, MMP10, MMP2, MVK,
PLG, PROC, PTGS2, SART3, SCGB2A2, SELP, SERPINA1, SERPINE1, SLC46A1, SMAD4, SNAI1, SNAI2, SSH1, STAT1, TFPI, THBD, TLR9, TNFRSF4, TWIST1, VEGFA, WASL, YBX1, ZFX
